Cell type: Tc1, Skin
Species: Mus musculus
Database: singleCellBase
Papers: Commensal-specific T cell plasticity promotes rapid tissue adaptation to injury
Tissue: Skin

Markers, PMID 30523076 (3):
- CD8beta
- Ptprc (protein tyrosine phosphatase receptor type C)
- Thy1 (thymus cell antigen 1, theta)
